Organism: Sus scrofa
Source: Gene Ontology annotations
Aspect: biological process
Evidence codes: IEA electronic annotation

Genes annotated directly: involved in, IEA (4):
- COPS8
- WNT3A (Wnt family member 3A)
- COPS7A
- LOC106506400

GO term: COP9 signalosome assembly
The aggregation, arrangement and bonding together of a set of components to form a COP9 signalosome.
Identifier: GO:0010387
Parent terms: is a protein-containing complex assembly
